DNM2
Homo sapiens, Harmonizome dataset Pathway Commons Protein-Protein Interactions

dynamin 2. Dynamins represent one of the subfamilies of GTP-binding proteins. These proteins share considerable sequence similarity over the N-terminal portion of the molecule, which contains the GTPase domain. Dynamins are associated with microtubules. They have been implicated in cell processes such as endocytosis and cell motility, and in alterations of the membrane that accompany certain activities such as bone resorption by osteoclasts. Dynamins bind many proteins that bind actin and other cytoskeletal proteins. Dynamins can also self-assemble, a process that stimulates GTPase activity. Five alternatively spliced transcripts encoding different proteins have been described. Additional alternatively spliced transcripts may exist, but their full-length nature has not been determined. [provided by RefSeq, Jun 2010] (NCBI Entrez Gene Database, 1785)

Link: http://www.ncbi.nlm.nih.gov/gene/1785
Set type: interacting protein
Association: protein-protein associations from low-throughput or high-throughput protein-protein interaction data
Measurement: association by data aggregation

Genes (2129):
AARS1, ABCD1, ABCD3, ABCE1, ABCF1, ABCF3, ABI1, ABL1, ABO, ABR, ABRAXAS2, ACACA, ACADVL, ACAP2, ACAT1, ACBD5, ACIN1, ACLY, ACO2, ACOT11, ACOT8, ACP1, ACSL3, ACSL4, ACSL5,
ACSM3, ACSS2, ACTA2, ACTB, ACTC1, ACTG1, ACTG2, ACTL6A, ACTN1, ACTN2, ACTN3, ACTN4, ACTR1A, ACTR2, ACTR3, ADAM10, ADAMTSL4, ADAP1, ADD1, ADD3, ADK, ADNP, ADRM1, AFDN, AFF4,
AFG2A, AFG2B, AFG3L2, AGER, AGK, AGPAT5, AGPS, AGR2, AHCTF1, AHCY, AHI1, AHNAK, AIDA, AIFM1, AIMP1, AIMP2, AIP, AK2, AKAP8, AKR7A2, AKT1, AKT1S1, ALAD, ALDH18A1, ALDH1B1,
ALDH1L2, ALDH2, ALDOA, ALYREF, AMPH, ANAPC1, ANAPC2, ANAPC5, ANAPC7, ANKHD1, ANKRD11, ANKRD17, ANLN, ANP32B, ANPEP, ANXA1, ANXA11, ANXA2, ANXA3, ANXA4, ANXA5, ANXA6, ANXA7, ANXA9, AOC1,
AP1B1, AP1G1, AP1M2, AP2A1, AP2A2, AP2B1, AP2M1, AP2S1, AP3B1, AP3D1, AP3S1, APBB1IP, APEH, APEX1, API5, APOB, APOE, APOL2, APP, APPL1, APRT, AQR, ARAP1, ARCN1, ARF1,
ARF3, ARF4, ARF5, ARF6, ARFGEF2, ARFIP1, ARGLU1, ARHGAP1, ARHGAP12, ARHGAP20, ARHGAP35, ARHGAP4, ARHGAP8, ARHGDIB, ARHGEF1, ARHGEF10L, ARHGEF2, ARHGEF7, ARID1A, ARL1, ARL2, ARL6IP1, ARL8A, ARPC3, ARRB1,
ASAH1, ASAP1, ASAP2, ASPSCR1, ATAD1, ATAD3A, ATAD3C, ATF7IP, ATG5, ATG7, ATL3, ATM, ATP1A1, ATP1A2, ATP1A3, ATP1A4, ATP1B3, ATP2A1, ATP2A2, ATP2A3, ATP2B1, ATP2B2, ATP2B3, ATP2B4, ATP4A,
ATP5F1A, ATP5F1B, ATP5F1C, ATP5ME, ATP6V0C, ATP6V0D1, ATP6V1A, ATP6V1B2, ATP6V1C1, ATP6V1C2, ATP6V1D, ATP6V1E1, ATP6V1G1, ATP6V1H, ATR, ATRX, ATXN10, ATXN2L, ATXN3, AURKA, AURKB, AXIN1, B3GAT3, BABAM1, BABAM2,
BAG2, BAG6, BAZ1A, BAZ1B, BCAP29, BCAP31, BCAS2, BCCIP, BCL7C, BCLAF1, BCR, BET1, BID, BIN1, BLM, BLOC1S5, BLOC1S6, BLVRB, BOLA2, BPNT1, BRD2, BRD4, BRD7, BRD8, BRIX1,
BTAF1, BTK, BUB1, BUB1B, BUB3, BYSL, BZW1, BZW2, C11ORF48, C11orf58, C1QBP, CAB39, CACYBP, CAD, CADPS2, CALR, CAMK2D, CAMK2G, CAND1, CANX, CAP1, CAPG, CAPN1, CAPN2, CAPNS1,
CAPRIN1, CAPZA1, CAPZA2, CAPZB, CARD10, CARD9, CARS1, CASK, CASP10, CASP3, CAT, CBL, CBLB, CBS, CBX3, CCAR1, CCDC180, CCDC22, CCDC50, CCDC90B, CCNB1, CCNC, CCND1, CCNT1, CCR5,
CCT2, CCT3, CCT4, CCT5, CCT6A, CCT7, CCT8, CD14, CD2AP, CD44, CD46, CD63, CD74, CD81, CD9, CDC16, CDC20, CDC23, CDC27, CDC37, CDC42, CDC42BPB, CDC5L, CDC73, CDCP1,
CDH1, CDIPT, CDK1, CDK12, CDK19, CDK2, CDK3, CDK4, CDK5, CDK8, CDK9, CDKN2AIP, CENPV, CES2, CFL1, CHCHD3, CHD1L, CHD3, CHD4, CHD7, CHD8, CHD9, CHEK1, CHERP, CHI3L1,
CHMP1A, CHMP1B, CHMP2A, CHMP4B, CHMP5, CHP1, CIRBP, CISD2, CKAP4, CKAP5, CLASP1, CLDN3, CLGN, CLIC1, CLINT1, CLP1, CLPX, CLTA, CLTC, CLTCL1, CMSS1, CNBP, CNN2, CNOT1, CNOT10,
CNOT11, CNOT12, CNOT3, CNOT9, CNP, CNPY3, COASY, COBLL1, COG1, COG3, COG4, COG6, COL18A1, COLGALT1, COMMD3, COMMD5, COPA, COPB1, COPB2, COPE, COPG1, COPG2, COPS2, COPS3, COPS4,
COPS5, COPS6, COPS7A, COPS7B, COPS8, COPZ1, CORO1C, CORO7, CPNE1, CPNE3, CPSF1, CPSF2, CPSF3, CPSF4, CPSF6, CPSF7, CPT1A, CRK, CRKL, CSDE1, CSE1L, CSK, CSNK1A1, CSNK2A2, CSNK2B,
CSRP1, CST4, CSTA, CSTF3, CTNNA1, CTNNB1, CTNND1, CTPS1, CTPS2, CTSD, CTSH, CTTN, CUL1, CUL2, CUL3, CUL4A, CUL4B, CWC15, CYCS, CYFIP1, CYFIP2, CYRIA, CYRIB, CYTH1, CYTH2,
CYTH3, DARS1, DAZAP1, DBN1, DCTN1, DCTN2, DCTN3, DDB1, DDOST, DDX1, DDX17, DDX18, DDX19A, DDX19B, DDX20, DDX21, DDX23, DDX28, DDX31, DDX39A, DDX39B, DDX3X, DDX41, DDX42, DDX46,
DDX47, DDX5, DDX50, DDX52, DDX6, DECR1, DEPDC7, DGKK, DGKQ, DHCR24, DHCR7, DHRS4, DHX15, DHX16, DHX30, DHX8, DHX9, DIAPH1, DIAPH3, DICER1, DIDO1, DIMT1, DLST, DMAP1, DNAAF5,
DNAJA1, DNAJA2, DNAJC13, DNAJC7, DNAJC9, DNALI1, DNM1, DNM1L, DNM3, DNMBP, DNMT1, DOCK1, DOCK2, DOCK4, DOCK5, DOCK6, DOCK8, DPF2, DPYSL2, DRG1, DSP, DST, DSTN, DTYMK, DUSP23,
DUSP3, DYNC1H1, DYNC1I1, DYNC1I2, DYNC1LI1, DYNC1LI2, DYNC2H1, DYNLL1, EBNA1BP2, ECPAS, ECSIT, ECT2, EDC4, EEF1A1, EEF1B2, EEF1D, EEF1G, EEF2, EEFSEC, EFHD2, EFTUD2, EGFR, EHD1, EHD4, EHMT1,
EIF2B1, EIF2B2, EIF2B3, EIF2B4, EIF2B5, EIF2D, EIF2S1, EIF2S2, EIF2S3, EIF3A, EIF3B, EIF3C, EIF3D, EIF3E, EIF3F, EIF3G, EIF3H, EIF3I, EIF3K, EIF3L, EIF3M, EIF4A1, EIF4A2, EIF4A3, EIF4E,
EIF4G1, EIF4G2, EIF4G3, EIF4H, EIF5B, ELAVL1, ELF2, ELL2, ELMO1, ELMO2, ELMO3, ELP1, EMD, EML4, ENAH, ENO1, EPB41, EPB41L1, EPB41L2, EPB41L3, EPCAM, EPHA2, EPN1, EPPK1, EPRS1,
EPS15, EPS15L1, EPS8, EPS8L2, EPS8L3, ERAL1, ERAP1, ERBB2, ERCC1, ERCC6L, ERGIC1, ERGIC3, ERLIN1, ERLIN2, ERRFI1, ESD, ESYT1, ESYT2, ETF1, ETHE1, ETV6, EWSR1, EXOC1, EXOC2, EXOC3,
EXOC4, EXOC5, EXOC6, EXOC7, EXOC8, EXOSC10, EXOSC6, EZR, F2R, FAF1, FAF2, FANCD2, FANCI, FAR1, FAR2, FARS2, FARSB, FASN, FAU, FBL, FBXO6, FCHO2, FCHSD1, FCSK, FDFT1,
FEN1, FER, FERMT1, FERMT3, FGD4, FGD6, FHOD1, FIG4, FIP1L1, FKBP4, FKBP8, FLNA, FLNB, FLNC, FLOT1, FN1, FNBP1, FNBP1L, FNTA, FNTB, FRMPD3, FRS2, FSCN1, FUBP1, FUBP3,
FUS, FYB1, FYTTD1, G3BP1, G3BP2, G6PD, GAA, GAB1, GAB2, GALK1, GANAB, GAPDH, GAREM1, GAREM2, GARS1, GART, GATAD2A, GATAD2B, GBE1, GBF1, GCN1, GDF9, GDI1, GDI2, GEMIN4,
GEMIN6, GET3, GET4, GFPT1, GFPT2, GIGYF2, GIT1, GLMN, GLRX3, GLYR1, GMPS, GNA11, GNA12, GNA13, GNA14, GNAI1, GNAI2, GNAI3, GNAL, GNAO1, GNAS, GNAT3, GNB1, GNB1L, GNB3,
GNE, GNPAT, GOLGA7, GOLGB1, GOLIM4, GOLPH3, GOPC, GOSR1, GOSR2, GP1BB, GPA33, GPN1, GPRC5A, GPS2, GRAP2, GRB2, GRIPAP1, GRK2, GRK3, GSDME, GSK3B, GSPT1, GSTK1, GSTP1, GTF2B,
GTF2E2, GTF2I, GTF3C1, GTF3C2, GTF3C3, GTF3C4, GTF3C5, GTPBP1, GTPBP4, GULP1, H1-10, H1-4, H2BC13, H3-4, H4C6, HACD3, HADHA, HADHB, HARS1, HAT1, HAUS7, HBA2, HBE1, HBG1, HBG2,
HBS1L, HBZ, HCFC1, HCK, HDAC1, HDAC2, HDAC6, HDLBP, HEATR1, HEATR3, HELLS, HGS, HIC2, HIP1, HIP1R, HIRA, HK2, HLA-A, HLA-B, HLA-C, HLA-DPA1, HLA-DPB1, HLA-DQA1, HLA-DQA2, HLA-DQB1,
HLA-DQB2, HLA-DRA, HLA-DRB1, HLA-DRB3, HLA-DRB4, HLA-DRB5, HLA-H, HLTF, HMGA1, HMGB1, HMGB2, HNRNPA0, HNRNPA1, HNRNPA2B1, HNRNPA3, HNRNPAB, HNRNPC, HNRNPD, HNRNPDL, HNRNPF, HNRNPH1, HNRNPH3, HNRNPK, HNRNPL, HNRNPM,
HNRNPR, HNRNPU, HOOK1, HP1BP3, HSD17B10, HSD17B4, HSDL2, HSP90AA1, HSP90AA2P, HSP90AA4P, HSP90AB1, HSP90AB2P, HSP90AB4P, HSP90B1, HSPA12A, HSPA1B, HSPA1L, HSPA5, HSPA6, HSPA8, HSPA9, HSPB1, HSPD1, HSPE1, HSPG2,
HTATSF1, HTT, HUNK, HUWE1, IARS1, IDH1, IDH2, IFIT5, IFRD1, IGF2BP1, IGF2BP2, IGF2R, IGHG1, IK, IKBIP, IKBKB, IKBKG, ILF2, ILF3, ILK, ILKAP, IMMT, IMPDH2, INPPL1, INTS1,
INTS12, INTS13, INTS3, INTS6, INTS8, IPCEF1, IPO4, IPO5, IPO7, IPO8, IPO9, IQGAP1, IQGAP2, IQGAP3, IRS1, IRS2, IRS4, IST1, ITGA2, ITGA3, ITGA4, ITGA5, ITGA6, ITGAV, ITGB1,
ITGB2, ITGB4, ITGB5, ITPK1, ITSN1, ITSN2, IWS1, JAK1, JUP, KANSL1, KARS1, KCNN3, KCTD12, KDM1A, KDR, KHDRBS1, KHSRP, KIDINS220, KIF11, KIF1A, KIF20B, KIF21A, KIF27, KIF2A, KIF2C,
KIF4A, KIF5A, KIF5B, KIF5C, KIFBP, KIFC1, KIRREL1, KLC1, KLC2, KLC4, KMT2D, KNL1, KNTC1, KPNA1, KPNA2, KPNB1, KRAS, KRT16, KRT19, KRT2, KRT33A, KRT36, KRT6A, KRT8, KRT9,
KTI12, KTN1, L1CAM, LAMP1, LANCL1, LAP3, LARP1, LARS1, LAS1L, LASP1, LBR, LCK, LCP1, LCP2, LDHA, LDHB, LDLRAP1, LENG9, LGALS1, LGALS3, LGALS4, LGMN, LGR5, LGSN, LIMS1,
LIN28B, LIN7C, LLGL2, LMAN2, LMNA, LMNB1, LMO7, LONP1, LPCAT1, LPCAT2, LRCH4, LRP10, LRPPRC, LRRC1, LRRC40, LRRC47, LRRC57, LRRC59, LRRC8C, LRRFIP1, LRRK1, LRWD1, LSM3, LTN1, LUC7L2,
LUC7L3, LY96, LYAR, LYPLA1, LYPLA2, M6PR, MACF1, MACROD1, MACROH2A1, MAD1L1, MAD2L1, MAGED2, MAGEE2, MAN1B1, MANEA, MAP2K2, MAP2K3, MAP2K4, MAP2K7, MAP4, MAP4K3, MAP4K5, MAP7, MAPK1, MAPK14,
MAPK3, MAPK7, MAPK8, MAPK8IP3, MAPKAPK3, MAPRE1, MARCKS, MARCKSL1, MARK2, MARS1, MATR3, MBD3, MBNL1, MCAM, MCC, MCM2, MCM3, MCM4, MCM5, MCM6, MCM7, MDN1, MED1, MED10, MED11,
MED12, MED12L, MED13, MED13L, MED14, MED15, MED16, MED17, MED18, MED19, MED20, MED21, MED22, MED23, MED24, MED25, MED26, MED27, MED28, MED29, MED30, MED31, MED4, MED6, MED7,
MED8, MED9, MELK, MEMO1, MEPCE, METTL13, MIF, MINPP1, MLH1, MLKL, MOGS, MORF4L1, MORF4L2, MOSPD2, MPHOSPH6, MPP2, MRE11, MROH1, MRPL19, MRPL43, MRPS23, MRTO4, MSH2, MSH6, MSN,
MTA2, MTA3, MTHFD1, MTOR, MTREX, MUC13, MVB12A, MVP, MX1, MYBBP1A, MYC, MYCBP, MYH11, MYH14, MYH9, MYL12A, MYL12B, MYL6, MYL6B, MYO15B, MYO18A, MYO1A, MYO1B, MYO1C, MYO1D,
MYO1E, MYO1F, MYO6, MYO7B, MYOF, NAA15, NAA38, NACA, NACC1, NADSYN1, NAP1L1, NAP1L4, NAPA, NAPG, NAT10, NBN, NCAPD2, NCAPG, NCAPH, NCK1, NCKAP1, NCKAP1L, NCKIPSD, NCOR1, NCOR2,
NCSTN, NDC80, NDUFA2, NDUFS1, NDUFS3, NEDD4, NEK9, NELFB, NELFCD, NF1, NFIC, NFKB2, NGF, NIBAN1, NIBAN2, NIPBL, NIPSNAP1, NIPSNAP2, NISCH, NME1, NOC4L, NOL8, NOLC1, NOMO1, NONO,
NOP56, NOP58, NPM1, NQO1, NR2C2, NR2F2, NR2F6, NRAS, NRBP1, NRDC, NRG1, NSDHL, NSF, NSMCE3, NSUN2, NSUN5, NTPCR, NTRK1, NUCLEOLIN, NUDC, NUDT21, NUDT4, NUF2, NUMA1, NUP107,
NUP153, NUP155, NUP188, NUP210, NUP214, NUP37, NUP50, NUP93, ODR4, OGDH, OGDHL, OLA1, OPLAH, ORC2, ORC3, OSBP, OSBPL10, OTULINL, OXSR1, PABPC1, PABPC3, PABPC4, PABPN1, PACSIN1, PACSIN2,
PACSIN3, PAFAH1B3, PAICS, PAK1, PAK4, PALS2, PARP1, PARP4, PARVA, PARVB, PAXIP1, PBRM1, PCBP1, PCBP2, PCF11, PCM1, PCMT1, PCNA, PCNT, PDCD10, PDCD4, PDCD6, PDCD6IP, PDE6G, PDHA1,
PDHB, PDIA3, PDIA6, PDLIM7, PDS5A, PDS5B, PDXK, PDZD8, PEF1, PELO, PELP1, PES1, PEX1, PEX10, PEX13, PEX14, PEX16, PEX19, PEX2, PEX3, PEX5, PFDN2, PFKFB2, PFKL, PFKM,
PFKP, PFN1, PGAM1, PGAM5, PHACTR4, PHB1, PHB2, PHF5A, PHGDH, PHLDB1, PI4KA, PICALM, PIGS, PIK3AP1, PIK3C2B, PIK3CA, PIK3CB, PIK3R1, PIK3R2, PIK3R3, PIK3R4, PIN1, PIP, PIP4K2C, PITPNA,
PITPNB, PKM, PKN2, PKP3, PLA2G4A, PLA2G4B, PLAA, PLCB3, PLCD3, PLCG1, PLEC, PLEK2, PLEKHA2, PLEKHA5, PLEKHA7, PLEKHF2, PLEKHG3, PLEKHH1, PLIN3, PLK1, PLLP, PLOD1, PLRG1, PLS1, PLS3,
PLXNB2, PMVK, PNN, PNP, POGZ, POLD1, POLE, POLR1C, POLR2A, POLR2B, POLR2C, POLR2D, POLR2E, POLR2F, POLR2G, POLR2H, POLR2I, POLR2J, POLR2L, POLR3D, POLR3E, POTEE, PPA1, PPA2, PPFIA1,
PPIA, PPIB, PPID, PPIG, PPIH, PPIL1, PPL, PPM1A, PPM1B, PPM1D, PPP1CA, PPP1CB, PPP1CC, PPP1R7, PPP1R9B, PPP2CA, PPP2CB, PPP2R1A, PPP2R1B, PPP2R2A, PPP4R3A, PPP5C, PPT1, PRAF2, PRCC,
PRDX1, PRDX2, PRDX6, PRKAB1, PRKACA, PRKACB, PRKAG1, PRKAR2A, PRKCA, PRKCD, PRKDC, PRMT1, PRMT5, PRP4K, PRPF19, PRPF3, PRPF40A, PRPF6, PRPF8, PRPS2, PRR4, PRRC1, PRRC2C, PSEN1, PSMA1,
PSMA4, PSMA7, PSMB1, PSMB2, PSMC1, PSMC2, PSMC3, PSMC4, PSMC5, PSMC6, PSMD1, PSMD11, PSMD12, PSMD13, PSMD14, PSMD2, PSMD3, PSMD6, PSMD7, PSMD9, PSME3, PSTPIP1, PSTPIP2, PTBP1, PTBP2,
PTBP3, PTCD3, PTER, PTGES2, PTGES3, PTGFRN, PTK2, PTK2B, PTP4A1, PTPN1, PTPN11, PTPN12, PTPN18, PTPN23, PTPN9, PTPRA, PTPRJ, PTTG1IP, PUF60, PUM1, PUM2, PURA, PWP1, PYCR1, PYGB,
PYGM, QARS, QKI, RAB10, RAB11A, RAB11B, RAB12, RAB13, RAB14, RAB15, RAB17, RAB18, RAB19, RAB1A, RAB21, RAB23, RAB2A, RAB33B, RAB35, RAB3GAP1, RAB43, RAB5A, RAB5B, RAB5C, RAB6A,
RAB7A, RAB8A, RAB9A, RABAC1, RABEP1, RABL3, RABL6, RAC1, RAC2, RACGAP1, RACK1, RAD18, RAD21, RAD50, RADIL, RAE1, RALA, RALB, RALY, RAN, RANBP1, RANBP17, RANBP2, RANGAP1, RAP1A,
RAP1B, RAP1GDS1, RAP2B, RAPGEF4, RARS1, RASL11A, RAVER1, RBBP4, RBBP5, RBBP6, RBBP7, RBM10, RBM14, RBM15, RBM17, RBM3, RBM39, RBM4, RBM45, RBM7, RBMS1, RBMX, RBMXL2, RBX1, RCC1,
RCC2, RCOR1, RDX, REPS1, RFC2, RFC3, RFC4, RFC5, RFX1, RFX5, RHEB, RHOA, RHOB, RHOC, RHOG, RHOT1, RHOT2, RIF1, RIGI, RIMS1, RING1, RINT1, RIOK1, RMND1, RNF130,
RNF17, RNF2, RNF32-DT, RNH1, RNPEP, RNPS1, ROCK2, RPA1, RPAP2, RPL10, RPL10A, RPL11, RPL12, RPL13, RPL13A, RPL15, RPL17, RPL18, RPL18A, RPL19, RPL21, RPL22, RPL23, RPL23A, RPL24,
RPL26, RPL3, RPL30, RPL31, RPL32, RPL35, RPL36, RPL38, RPL4, RPL5, RPL6, RPL7, RPL7A, RPL8, RPLP0, RPN1, RPN2, RPRD1B, RPS11, RPS13, RPS14, RPS15A, RPS18, RPS19, RPS2,
RPS20, RPS21, RPS23, RPS24, RPS25, RPS26, RPS27, RPS28, RPS3, RPS3A, RPS4X, RPS5, RPS6, RPS6KA1, RPS6KA2, RPS6KA3, RPS6KA4, RPS6KA5, RPS6KB2, RPS7, RPS9, RPSA, RRAS, RRAS2, RRM1,
RSF1, RSL1D1, RSU1, RTCB, RTN3, RUVBL1, RUVBL2, RWDD2B, RXRB, S100A7, S100A8, S100A9, SACM1L, SAMHD1, SAR1A, SAR1B, SARNP, SARS1, SART1, SART3, SCAF8, SCAMP1, SCAMP2, SCAMP3, SCAP,
SCARB2, SCCPDH, SCFD1, SCFD2, SCP2, SCRIB, SCYL1, SCYL2, SDCBP, SDF4, SDHA, SDHB, SEC16A, SEC22B, SEC23A, SEC23B, SEC24C, SEC31A, SEC31B, SEC61A1, SEC61B, SEC63, SEH1L, SEL1L, SELENBP1,
SENP3, SEPSECS, SEPTIN10, SEPTIN11, SEPTIN14, SEPTIN2, SEPTIN7, SEPTIN8, SEPTIN9, SERBP1, SERPINB1, SERPINB6, SERPINB8, SERPINH1, SET, SETD3, SETX, SF1, SF3A1, SF3A2, SF3A3, SF3B1, SF3B2, SF3B3, SF3B4,
SFI1, SFPQ, SFT2D3, SFXN1, SFXN3, SGK3, SGPL1, SGTA, SH2D5, SH3BP1, SH3BP4, SH3GL1, SH3GL2, SH3GLB1, SH3KBP1, SH3PXD2A, SH3PXD2B, SHANK1, SHANK2, SHB, SHC1, SHOC2, SHROOM3, SIGMAR1, SIN3A,
SIRPA, SIRT7, SKAP2, SKP1, SLAIN2, SLC1A5, SLC25A1, SLC25A11, SLC25A12, SLC25A13, SLC25A24, SLC25A3, SLC25A33, SLC25A5, SLC25A6, SLC2A1, SLC2A14, SLC2A3, SLC30A5, SLC30A9, SLC3A2, SLC7A1, SLC7A5, SLIRP, SLK,
SMAD2, SMAD4, SMARCA2, SMARCA4, SMARCA5, SMARCAD1, SMARCB1, SMARCC1, SMARCC2, SMARCD1, SMARCE1, SMC1A, SMC2, SMC3, SMC4, SMCHD1, SMG1, SMN2, SNAP23, SNAPC4, SNAPIN, SND1, SNF8, SNPH, SNRNP200,
SNRNP40, SNRNP70, SNRPA, SNRPA1, SNRPB, SNRPB2, SNRPD1, SNRPD2, SNRPD3, SNRPE, SNRPF, SNUPN, SNW1, SNX1, SNX12, SNX13, SNX14, SNX18, SNX2, SNX3, SNX4, SNX5, SNX9, SORBS1, SOS1,
SOS2, SPECC1L, SPEN, SPINDOC, SPRY2, SPTA1, SPTAN1, SPTBN1, SQOR, SQSTM1, SRC, SREK1, SRI, SRM, SRP14, SRP19, SRP54, SRP68, SRP72, SRP9, SRPK1, SRPRA, SRRM1, SRRM2, SRSF1,
SRSF11, SRSF2, SRSF3, SRSF4, SRSF5, SRSF6, SRSF7, SRSF9, SSB, SSRP1, SSUH2, ST13P4, STAB1, STAG1, STAG2, STAM, STAMBP, STAMBPL1, STARD10, STARD5, STAT1, STAT3, STAT5B, STAU1, STEAP3,
STIP1, STK24, STMN1, STOM, STOML2, STON2, STRN3, STX12, STX16, STX17, STX18, STX3, STX4, STX5, STX7, STXBP2, STXBP3, STXBP5, SUGT1, SUMO1, SUMO2, SUN2, SUPT16H, SUPV3L1, SURF4,
SWAP70, SYK, SYMPK, SYNCRIP, SYNE2, SYNGR2, SYNJ1, SYNJ2BP, TAB1, TAB3, TAF12, TAF15, TAF5L, TAF9, TAGLN2, TALDO1, TANC2, TAOK1, TAP1, TAP2, TARDBP, TARS1, TBC1D15, TBC1D4, TBL1XR1,
TCERG1, TCOF1, TCP1, TCP11L1, TEC, TECR, TFAM, TFG, TFRC, THAP1, THOC1, THOC2, THRAP3, TIAL1, TIAM2, TIMM50, TJP1, TJP2, TKFC, TLN1, TLN2, TLR4, TM9SF1, TMED10, TMEM109,
TMEM33, TMLHE, TMOD2, TMOD3, TMPO, TNFAIP2, TNFAIP8, TNPO1, TNPO2, TOM1, TOMM34, TOMM70, TOP1, TOP2A, TOX4, TP53BP2, TP53I3, TPD52, TPD52L2, TPM3, TPP1, TPR, TPT1, TPX2, TRAP1,
TRAPPC3, TRAPPC4, TRIM21, TRIM24, TRIM28, TRIP10, TRIP12, TRIP13, TRMT112, TRMT1L, TRRAP, TRUB1, TSG101, TSPAN8, TTC1, TTC39B, TTC9C, TTK, TTLL12, TTN, TTYH2, TUBA1A, TUBA1B, TUBA1C, TUBA3E,
TUBA4A, TUBAL3, TUBB, TUBB1, TUBB2A, TUBB2B, TUBB3, TUBB4A, TUBB4B, TUBB6, TUBB8, TUBG1, TUBG2, TUBGCP2, TUBGCP3, TUBGCP4, TUFM, TWF1, TXLNA, TXLNG, TXN, TYK2, TYMS, U2AF1, U2AF2,
U2SURP, UBA1, UBA5, UBA7, UBAP2L, UBASH3B, UBB, UBC, UBE2M, UBE2N, UBE2NL, UBE2O, UBE2Q1, UBE2S, UBE3C, UBL4A, UBL5, UBN1, UBQLN1, UBQLN2, UBR4, UBR5, UBTF, UBXN1, UCHL3,
UCHL5, UCK2, UHRF1, ULK3, UMPS, UNC45A, UNC93B1, UPF1, UPF2, UQCRC2, URGCP, USE1, USH1C, USO1, USP10, USP15, USP24, USP39, USP48, USP8, USP9X, USP9Y, UTP18, VAC14, VAMP3,
VAMP7, VAMP8, VAPA, VAPB, VARS1, VASP, VAV1, VAV2, VAV3, VCAM1, VCL, VCP, VDAC1, VDAC2, VEGFA, VIM, VIPAS39, VPS16, VPS18, VPS25, VPS26A, VPS28, VPS29, VPS33A, VPS33B,
VPS35, VPS36, VPS37B, VPS4A, VPS4B, VPS51, VRK1, VSNL1, VTA1, VTI1A, WAPL, WAS, WASF2, WASHC2A, WASHC2C, WASHC3, WASHC4, WASHC5, WASL, WBP4, WDR11, WDR18, WDR33, WDR36, WDR44,
WDR5, WDR6, WDR77, WIPF1, WIPF2, WIPF3, WIPI2, WIZ, WNK1, WRNIP1, XPO1, XPO4, XPO5, XPO6, XPO7, XPOT, XRCC4, XRCC5, XRCC6, XRN2, YARS1, YBX1, YBX2, YBX3, YEATS4,
YES1, YLPM1, YTHDC2, YTHDF2, YWHAB, YWHAE, YWHAG, YWHAH, YWHAQ, YWHAZ, YY1, ZBTB16, ZBTB7C, ZBTB9, ZC3H15, ZC3HAV1, ZC3HC1, ZCCHC10, ZFAND6, ZFPL1, ZFYVE1, ZMPSTE24, ZNF281, ZNF326, ZNF638,
ZW10, ZWILCH, ZWINT, ZYX
